rifampicin
Homo sapiens, DrugCentral

Targets (8):
- CYP51A1 (cytochrome P450 family 51 subfamily A member 1): pIC50 4.52; enzyme
- NR1I2 (nuclear receptor subfamily 1 group I member 2): pEC50 5.64; nuclear hormone receptor
- CASP1 (caspase 1): pIC50 5.08; enzyme
- GSTO1 (glutathione S-transferase omega 1): pIC50 4.12; unclassified
- SLCO1B1 (solute carrier organic anion transporter family member 1B1): inhibitor; pKi 5.96; transporter
- SLCO1B3 (solute carrier organic anion transporter family member 1B3): inhibitor; pIC50 5.8; transporter
- ABCB11 (ATP binding cassette subfamily B member 11): pIC50 4.95; transporter
- SLCO1A2 (solute carrier organic anion transporter family member 1A2): inhibitor; pKi 4.29; transporter
